cilium movement
Danio rerio, ZFIN single-gene phenotypes, by affected structure or process

The directed, self-propelled movement of a cilium.

Identifier: GO:0003341
Synonyms: microtubule-based flagellum movement
Parent terms: is a microtubule-based movement
Child terms with annotated genes: epithelial cilium movement involved in extracellular fluid movement (11); cilium movement involved in cell motility (4)
Aspect: biological process

Genes whose perturbation gives this phenotype (16):
- tmem67 (transmembrane protein 67): (decreased frequency) WT + MO3-tmem67 ZDB-PUB-130222-10
- bbs1 (Bardet-Biedl syndrome 1): (process quality) hsc5Tg + MO2-bbs1 ZDB-PUB-131025-1
- ttll6 (tubulin tyrosine ligase-like family, member 6): (amplitude) AB/TU + MO2-ttll6 ZDB-PUB-110131-16
- vangl2 (VANGL planar cell polarity protein 2): (decreased frequency) WT + MO1-vangl2 ZDB-PUB-130222-10
- ttc36 (tetratricopeptide repeat domain 36): (frequency) WT + MO1-ttc36 ZDB-PUB-150411-2
- ttc4 (tetratricopeptide repeat domain 4): (frequency) WT + MO1-ttc4 ZDB-PUB-150411-2
- ttll3 (tubulin tyrosine ligase-like family, member 3): (amplitude) AB/TU + MO3-ttll3 ZDB-PUB-110131-16
- ift56 (intraflagellar transport 56): (increased rate) AB + MO2-ift56 ZDB-PUB-120702-38; (increased rate) AB + MO1-ift56 ZDB-PUB-120702-38
- ccsapb (centriole, cilia and spindle associated protein b): (arrested) hsc5Tg + MO1-ccsapb + MO4-tp53 ZDB-PUB-120412-14
- odad4 (outer dynein arm docking complex subunit 4): (frequency) WT + MO1-odad4 ZDB-PUB-150411-2
- pde1a (phosphodiesterase 1A, calmodulin-dependent): (process quality) WT + MO3-pde1a + MO4-pde1a ZDB-PUB-140513-205
- ttc9c (tetratricopeptide repeat domain 9C): (frequency) WT + MO1-ttc9c ZDB-PUB-150411-2
- ttc39c (tetratricopeptide repeat domain 39C): (frequency) WT + MO1-ttc39c ZDB-PUB-150411-2
- glis2b (GLIS family zinc finger 2b): (process quality) hsc5Tg + MO1-glis2b ZDB-PUB-131025-1
- odad3 (outer dynein arm docking complex subunit 3): (decreased frequency) WT + MO2-odad3 ZDB-PUB-131024-15
- daw1 (dynein assembly factor with WD repeats 1): (disrupted) AB + MO1-daw1 ZDB-PUB-100625-18

Further genes annotated to more specific terms (14):
- arl13b (ARF like GTPase 13B)
- cep41 (centrosomal protein 41)
- cetn4 (centrin 4)
- dnaaf11 (dynein axonemal assembly factor 11)
- dnaaf6 (dynein axonemal assembly factor 6)
- foxj1a (forkhead box J1a)
- katnb1 (katanin regulatory subunit B1)
- lamb1a (laminin subunit beta 1a)
- mcamb (melanoma cell adhesion molecule b)
- mettl3 (methyltransferase like 3)
- pih1d1 (PIH1 domain containing 1)
- rsph9 (radial spoke head component 9)
- ruvbl2 (RuvB-like AAA ATPase 2)
- sdc2 (syndecan 2)
